# Hmbox1 (homeobox containing 1)

Organism: Mus musculus
Source: DoRothEA
Confidence scale: A (highest, curated) to E (lowest, predicted from motifs or co-expression)

Confidence C, negative mode of regulation (26):
Txnrd1 Cyth1 Phf21a Pde7a Cdkal1 Znrf1 Ints6l Stk17b Tnrc6b Pde8a Chd2 Peak1 Adcy10 Rictor Rbpj Asph Smad3 Ksr1 Ctbs Kdm4c Spidr Ncoa4 Vps13d Ambra1 Rev3l
Rbm39
